Organism: Homo sapiens
Source: GeneSigDB
Tissue: Bladder
Study organism: Human
Platform: RT-PCR
Source paper: PMID 15814643, Table31

Genes (47):
AMPD2, ANAPC7, C18orf54, CACYBP, CDC37, CRNKL1, CUL9, DBI, EPS8L1, EPSTI1, FBXO45, GON7, HIBADH, HMGCS1, KLHL3, LSM3, MAFB, MAP2K3, MKNK1, MOV10, NAA30, NARS2, NCOR2, NUF2, PDE1B,
PHKA2, RACGAP1, RAD1, RAD51AP1, RASL11B, RELA, RUMY4, SKP2, SLC16A3, SRP19, ST6GALNAC6, TCTA, TFIP11, TMEM97, TOP2A, TPD52L2, TRABD, TRMT1, TSC2, UBQLN2, ZBTB48, ZNF827

Signature: Bladder_Takata05_50genes
Table 3. List of 50 discriminating genes NOTE: P values were calculated by random permutation tests. Gap is difference of median derived from log-transformed relative expression between responders and nonresponders. Information was retrieved from Unigene database in National Center for Biotechnology Information (build #72).
